Gene list: G39213VZ
Species: Homo sapiens
Database: Harmonizome dataset GlyGen Glycosylated Proteins
Link: https://glygen.org/glycan/G39213VZ
Set type: glycan
Association: protein-ligand (chemical) associations curated from protein association studies
Measurement: association by literature curation

Genes (10):
AFP, IGHG1, ACE2, CD59, PSAP, IGHG2, IGHG4, IGHG3, IFNG, CD40LG
